EGFR (epidermal growth factor receptor)
Homo sapiens, KEA3, ARCHS4.coexp library

Content: genes co-expressed with the kinase across public RNA-seq samples

Co-expressed genes (300):
SRI, KRT5, LAMB1, CAMSAP2, ATP10D, GNG12, FMNL2, PROM2, PTPRF, SEC61A1, LGALS3BP, SVEP1, MYO1C, EMP1, PTPN14, ERVW-1, LRRC8A, MICALL1, PSG3, GPR37L1, KRT17, CTNND1, MYOF, PTPRK, TNFRSF21,
CD9, ARHGEF5, APP, ZHX3, LIFR, FIBIN, CTNNA1, CHI3L1, ISM2, ARTN, GFAP, BNC1, PCDHGB2, PLXNB2, LRRC59, NCKAP1, RAD23B, PHLDB2, GRIK3, CAPN1, GTF2I, TEAD1, LTBP3, ASPH, KLHDC8A,
ADGRF4, LDLRAD3, FAT2, NACC1, CLU, BMP1, NDUFB9P3, CYTH3, NT5E, CAVIN1, KRT7, OLIG2, FAM3C, BCL9L, SEPTIN10, ATP13A4, SLC44A2, GPR107, PON2, HR, B3GNT3, LAMC2, NCAN, PLEC, OSMR,
SPINT1, SEC61G, AGRN, AP2B1, EPAS1, TWF1, TJP2, TNC, HDLBP, BCHE, MAGEA3, SOX9, ITGB1, FLNA, NDST1, CDC42EP4, SLC1A3, S100A16, FAM120A, CASP14, ADAM15, PTPRZ1, STS, ETV1, TANC1,
DSG2, MYH9, WWC1, LGALS13, LAMA3, GIPC1, NHSL3, CHST3, COLGALT2, PVR, ITGA2, HEPN1, DACT2, BBOX1, CANX, EIF3B, TMT1B, GABRE, ADAM9, CYP19A1, DSP, FLNB, TJP1, GPSM2, ITPR3,
EXT2, XAGE2, KLK5, CAV1, ANXA8L1, PALS1, SNX33, LRP4, AHCYL1, ARHGAP29, KIAA1671, MET, SCARA3, TP63, PSG6, FZD6, S100B, SACK1H, POFUT1, KLHL4, MAGEA2, SLC6A11, RASA1, METRN, ALS2CL,
LIMA1, TRIO, LAMB2, ANXA8, CDC42BPB, VEGFA, TEAD3, RCN1, TINAGL1, SLC6A9, TRIM47, PCDHGC3, GPRC5A, ARHGEF34P, DAG1, CHCHD2, IPO7, GJB5, FGFBP1, WBP1LP11, ITGB4, PSG1, FERMT1, ACTN1, VGLL1,
APLP2, KTN1, WASL, PCDHGB7, RARRES1, CHPF, SEPTIN2, PIP4K2C, STEAP3, SDC3, YES1, PIK3R2, KIRREL1, LAMA5, COL17A1, EXOC6B, TNS4, SEC14L2, SELENON, DTNA, CADM4, HACD2, ANO1, HSD17B1, HSD3B1,
CNOT12, PPP4R1, TRIM29, MPRIP, GJB3, BCAR3, GRAMD2A, FLII, BCAN, CAST, DDR1, LAMB3, DPY19L1, KDELR2, EPHA2, IRAK1, GPR87, ADCYAP1R1, ARHGAP35, COL16A1, GPC1, MAL2, CAPN2, AQP4, MTSS2,
AMOTL2, EIF4G1, LAMP1, ZDHHC5, FKBP9, CRYBG1, LANCL2, MLC1, CCT6A, SCRN1, PKP3, SERPINB5, COL7A1, NIBAN2, DLG5, CLIC4, ANLN, KLF5, CDH3, NOTCH1, CRIM1, GNA12, RAC1, CRYBG2, LAMC1,
AJUBA, ACTN4, DBI, PMP2, FAM181B, PSRC1, WSCD1, PSG4, IRF6, NOTCH2, TGFB2, ELOVL2, SLC12A4, ADGRG1, LRIG1, SH3BP4, SUMF2, B4GALT5, PSPH, PERP, AHNAK2, ATRN, GATM, MYO1B, MTCO2P5,
YKT6, PTPN11, NECTIN1, MT3, AMOTL1, SLC20A2, EPS8L2, MAGEA6, OS9, NFIX, DSC3, GOLM1, VOPP1, ITGAV, ITGA6, CSPG5, ITGB8, ITGA3, OR4A18P, GANAB, ALDH1A3, BMAL2, PLXNB3, UBE2H, PTGFRN
